# SIX5_K562_hg19_4 (part 2 of 2)

Organism: Homo sapiens
Source: Harmonizome dataset ENCODE Transcription Factor Binding Site Profiles
Set type: transcription factor binding site profile
Association: gene-transcription factor binding site profile associations by binding of transcription factor near transcription start site of gene in cell line
Measurement: transcription factor DNA-binding by ChIP-seq

Genes, continued:
MTOR, ERI3, RARS1, PSMB7, ZNF589, SLC25A44, ACAD8, ZNF551, C4orf46, RO60, PTPN11, POP1, HYCC2, ZNF233, MRPL21, TTC33, NUCB1, PPIB, ERMARD, NOM1, KPTN, MIMS1, USP30, AZI2, SEC22B,
HAUS1, RPL26L1, GDAP1, STK4, CCDC85B, SERPINI1, AP2A1, RAD51AP1, TSSK6, FBXL14, C12orf43, DPH3, SNORD49B, ADPGK, TYW1B, UFC1, GMPPB, COX19, BAG2, CTC1, CAMLG, PET100, NAIF1, CRAT, CHMP1B,
EXOSC2, FBXO4, JMJD6, TBPL1, SPSB3, DPM1, SLC25A6, RAB30, BUD23, FBXL15, PMVK, VAMP4, ARL6IP6, TBC1D31, SRFBP1, SMU1, LOC100505549, FAM78A, METTL8, SIRAL2, PYGO2, ILF3, ZSCAN25, NFX1, PSMC3IP,
RIF1, ZNF223, AURKA, CENPW, MANBAL, ZNF850, ITGB3BP, BLOC1S5-TXNDC5, TNFAIP1, EEF1E1, MKRN2, NDUFA3, KCTD17, SLBP, SCAMP3, ZNF628, NICN1, NFATC3, VPS13D, USP14, SAMD11, RSBN1, R3HDM1, ESS2, MRPL52,
CDCA5, COPS5, CSTPP1, NFYA, WDR81, ERO1B, PAK1IP1, BMS1, PRAME, MYL6B, ATG16L1, PIGU, POFUT1, B4GALT7, N4BP2L2, CCT3, UBR4, YTHDF1, TTI2, TMEM79, COX4I1, LRRC59, ZNF639, MAU2, RGS5,
PPCDC, ZNF343, ATP5F1A, STMN1, TP53, EXOSC4, DZANK1, TEFM, TRAPPC2B, LOC100289361, RPL23AP7, MAP3K1, ZNF473, SYN1, LOC100268168, UFD1, NUBPL, PRIM1, THOC1, LMAN2L, EIF3K, MORF4L1, PI4KA, RPS19, OST4,
CBLL1, SNRPD3, VAPA, SAMD12, PINX1, MAP2K5, ODR4, SLC25A25, TRIAP1, ARFRP1, NOP16, PPP2R5B, ZNF263, ZFAND2A, C7orf25, FABP5P3, ZNF33A, SLC39A9, IPPK, EXOC4, CIDECP1, APTX, EDC3, KPNA2, GGNBP2,
HSPA9, BLOC1S1-RDH5, DTX2, SEPTIN6, ZFYVE19, TARDBP, SMPD4, MON1B, HMGXB3, STX10, GPS1, QTRT2, INTS12, PURG, C9orf72, NDUFC2, ZNF25, GDE1, VPS45, TRMT1, TRAPPC3, TMEM9B, CDK16, LONP1, ZNF446,
LINC00652, SELENOW, SPECC1, WASHC5, LRRC61, LOC100506469, MED27, CDIN1, GNG3, HILPDA, CCDC150, BIVM, SYS1-DBNDD2, EDEM3, CTDP1, EMSY, SYNGAP1, STK35, LOC100131564, COQ3, TTC17, SRCAP, NECAP2, POLG, KLHDC3,
UBXN4, ATR, POMP, SLC25A27, TEDC1, MNAT1, EEF1E1-BLOC1S5, STK11IP, NR1H3, PREPL, USP49, UBE2L3, PTPA, SGTA, SEC11C, IPO8, ZNF572, FAF1, MIR4426, LOC100132356, POLR2J3, NDUFB7, CYREN, HSD17B4, ATF6,
SBNO2, ZNF202, TMEM115, ZNF767P, ECH1, LOC150776, CLNS1A, FBXO28, ZNF879, AAK1, PSME3, VIPAS39, IRAK4, KIF3C, ZNF221, SLC44A1, BUD13, DNAJB5, TM9SF1, DPH6, ZNF408, YKT6, TMEM208, NHLRC3, NDUFB1,
KLHDC10, TMEM164, MAGEA12, PPP2R3B, GLRX5, SLC4A1AP, BRD7, BET1L, TSNAX-DISC1, ZNF212, PASK, RRAS, SSR2, AIRIM, ACAD10, ZNF549, SNORA13, ZCCHC7, MRPS22, THYN1, HDHD5-AS1, NOL7, COMMD2, CYP39A1, GARS1,
ZNF875, YWHAG, CXXC1, SLC17A5, CLCN6, RBM45, PPP1R12C, LAMTOR3, DROSHA, GEMIN8P4, FDXACB1, DNAAF5, FBXO9, FUZ, PIF1, MAPKAPK5, MTMR8, ERLEC1, ZFP37, POC5, TBC1D13, TXNDC15, ZKSCAN8, LOC100272217, MFN2,
GCN1, EFTUD2, ITPR1, LOC100287944, MYBL1, THOC6, METTL4, NAT10, TM4SF19-DYNLT2B, EFCAB14, ARPC4, OTUD4, VPS41, FADD, LOC642361, EXOC6B, LOC100128398, CCDC25, TSEN15, UBA52, RETSAT, LOC728752, ZNF133, API5, CEP63,
TULP2, UBXN1, HEMK1, MED26, MRPS34, ZNF155, GAK, MZT2B, RC3H2, RPL18A, ASXL1, HECTD3, COX7B, CEP350, SELENOO, NUDT21, BAG5, MDM2, YBX1, SLMAP, LINC01011, VEZF1, VPS4B, CCNL2, NEK11,
CCDC157, ARK2N, ATP8A1, ZNF285, KBTBD4, C8orf76, MTHFD2L, DDX17, SELENOH, CSTF2T, PHRF1, SPNS1, TYW1, HSPA13, LPXN, PPP2R3C, SHOC2, DDX25, RIBC1, NDUFA7, ADSS2, POLR1C, ZNF668, SUGP1, CHMP3,
SPAG8, RTEL1-TNFRSF6B, NPL, CDK19, MFN1, STOML2, KIAA1143, CLK1, TACC3, RPS21, SAP30BP, TSTD2, SKIC8, LMF2, RNMT, GFUS, GRPEL2, AARS2, NUDT3, FUT2BP, MAP3K10, SAMD13, THAP6, LAMTOR2, CWC25,
WASHC2C, DNM1, DHX33, TBL3, TBP, ANKS3, CRADD, NACA, WDTC1, DLG4, GOSR1, STRN, MRPL44, ZNF776, SNORD54, ZNF785, SERP1, ZBTB4, NOL8, LOC100507250, POMGNT2, LYRM4, DXO, FAM227B, C5orf22,
PRDM10, NSMCE4A, SHPK, TMOD2, NTHL1, ZNF470, PSMD2, IZUMO1, ZCWPW1, YME1L1, ARFIP2, DDX28, PUS10, DMXL1, PSCA, ZNF596, RPL13AP5, NOL12, ZKSCAN5, DGAT1, C1orf35, ZNF2, RNF216, KRABD3, CHAC2,
TMEM91, EIF4EBP1, EXOSC1, NDOR1, CDK11B, ZC3H6, IPO13, CASTOR2, LOC100289561, LTN1, DOCK4, MGST3, DNAJC14, ATPAF2, PWP1, DNAJC18, POLR1F, LOC100131655, CDK5, PAPOLA, RACK1, STMP1, DPP9, UQCRC2, TMEM217,
YJU2, FTSJ1, LRPAP1, FEM1B, ARL6IP4, MAGOHB, ST3GAL2, LMBR1, METTL18, PRR19, LOC100130691, CASTOR3P, FBXO8, RPL8, CHM, SMIM13, ZNF174, DNAJC11, MRPL50, MTMR14, CPEB4, ADO, PRKCSH, WDR7, UTP18,
LTV1, AKAP8, PIGQ, IQGAP3, ZNF302, USPL1, MCTS2, DNLZ, MITF, MAT2A, RPIA, EIF4E2, RER1, NUFIP2, PTGES3, CCDC90B, HDGF, POGLUT1, DQX1, GSE1, ZNF613, RPL31, TRMT13, C1orf122, EP400,
IFT70B, KMT2A, IGBP1, GID4, GATC, UBA1, ZNF594, LOC554206, UQCRH, CEP89, ALDH16A1, KIF22, HCFC1, MTERF4, MIR4727, PTRHD1, CCDC22, KPNA3, NDC1, ZNF805, GTPBP8, MTFR2, ZFP14, HNRNPUL2, FRAT2,
DGUOK, LMBRD2, RPP40, USP48, RBM3, IFT52, CEP162, PPP4R3B, CCDC59, ZFAT, CHMP2A, YTHDF2, SMC1A, NDUFB2, SMG7, MZF1, NAA38, FGFR2, LSM10, PTCD2, BMS1P4, ZNF436, NOSIP, NDUFB10, WIZ,
AUP1, AKT2, TRAPPC4, RAB11A, OAZ3, SZRD1, DCTN6, PIERCE1, MAF1, ZNF239, COX7C, RECQL5, MTIF2, SREK1IP1, RNASEH2C, ATP5PD, FDPS, CAP1, ZNF839, COPS4, XTBD1, TSNARE1, WDR11, UQCR10, ZNF300,
SIRT4, SNHG9, TOR1B, DNAJC16, ATP6V1G2, CCDC142, NUP54, DBP, NOP9, MYLK-AS1, TMCO1, SNORD74, IRX5, INSIG2, CYB561D2, QRSL1, GTF3C4, LAMTOR5, ZBTB5, TXNL4B, TMEM183BP, MVB12A, BCL2L12, DNAJC25, PNISR,
PGM2L1, TBC1D2, CENPQ, LIN54, SND1, COPE, PHB2, DNAJB13, ALKBH8, MRPS24, MORN1, RPP30, CACTIN, ACBD3, CHMP4B, NFKBIB, WDR59, LOC100130950, PSMD14, NDUFC2-KCTD14, GGH, RNU6ATAC, MRPL9, RPS27, FBXO38,
ALG5, DGAT2, GTPBP2, DYNC1I2, ZKSCAN1, GTF3C2, FAM185A, ZNF337, LRGUK, PLEKHM3, PSMD5, HTRA2, ZNF416, HDAC1, SMIM12, METTL14, CLCN2, TOR1A, TCOF1, CNTD1, U2AF2, BRAT1, WRAP73, DUSP29, NOLC1,
RPS3A, BORCS8, ARPP19, MED6, MRPS2, JRK, BRIX1, CALM3, ESCO2, CHMP6, SRSF9, TMED10, PTRH1, QTRT1, NDUFAF8, DCAKD, NPHP4, TMEM33, USP35, LYSMD2, CSRNP2, TMEM147, ZNF222, B3GALT6, EDC4,
INTS5, CDCA3, PURB, TP53I3, VPS25, RPS7, ATG14, VPS72, RAB7A, AGAP1, TIGD1, DERL1, WDR87, CDCA8, MRPL13, RPS2, TTBK2, FBXO48, USP31, ZNF213, PRPSAP1, ROCK1P1, CENPN, NELFB, PPP1R14B,
AKR1B15, DHX38, STX18, DHRS1, WBP1L, SHKBP1, VMA22, ABCE1, CLN3, ZNF280B, THG1L, PSMB4, HDAC8, FAM32A, ZNF585A, GTF2H2C_2, PLAGL2, ARV1, AP2B1, NKAP, RAB18, NUS1, SKP2, ZNF205, ARMC5,
NUP88, EMC4, DCAF10, SLC25A51, UQCC6, FAM135A, BOD1, EIF3B, CFAP95, COX17, CFAP61, PSENEN, PLPP7, DPF1, SPCS2, ZNF26, TMEM127, RBBP4, DET1, NMT1, SNORA17B, U2AF1L4, DPH1, KLHDC4, TBC1D17,
WNK1, PIK3C3, PEX13, TTC21B, ZNF10, CENPP, FAM53C, LOC151174, TRAPPC13, AFG1L, LRPPRC, ATL3, MIR3652, ZFP62, TRMT10A, CASP9, CARS1, ZHX1, GMPR2, ADAT3, UBE3B, TNRC6A, CPSF4, GSK3A, CCND3,
DHX30, CIAO2A, TFIP11, WASF1, NDUFAB1, PRELID1, PACC1, ARID4B, PLEKHA8, SPCS1, POLR3A, NT5C3A, C16orf86, GTF3C6, ARF4, MARCHF5, RAD52, SHLD1, BRAP, WTAP, ZDHHC16, TERC, TM4SF19, LARS1, NDC80,
SMIM15, FBXW7, LRRC41, CATSPERG, HNRNPD, CLPTM1L, ZNHIT3, NSMCE2, CCNT2, RFXANK, TMEM160, LUC7L, NUDCD3, ZNF598, CCDC163, GTF2H3, RIDA, C6orf89, LEO1, NCBP1, AK9, C8G, RPL18, SNORA14B, CHCHD6,
SART1, AREL1, ANAPC10, PRDM10-DT, PGAM5, TM2D3, BICD2, TCEANC2, VMA12, TRMT2A, NSUN6, MMACHC, ZNF230, TTC41P, ATP5MC1, BBS9, SLC35E3, LNP1, MICOS13, BCL6, EIF2S2, MIR3187, STYXL1, DNAJC2, APBA3,
PPAN-P2RY11, UBL7, MCM3, PLPBP, TMEM186, ADAT2, PPTC7, CTR9, ZNF599, MDH2, MAP3K12, RAD18, SNORD76, ZNF204P, POGLUT2, CISH, LTAP1, IFT74, RALGAPB, SEPTIN8, ATP6V0B, SWT1, ABCA17P, SLC25A3, MED29,
MIR4738, RPP25, SNRPA, GDF9, DPH7, DLST, MTBP, PEX3, PEX14, PLXNB1, PCYT1A, BRD3, SH2B1, SAMM50, CYCS, AASDH, CCT5, PAFAH2, NRF1, MRPL24, RPS6KB1, CNST, ZSCAN2, UBE2G2, MIR4754,
NCBP2, FKBP3, CEP170, DNTTIP2, CCDC126, BBOF1, KIAA2013, PUS7L, ADARB1, MTERF1, RBBP5, PTRH2, THOC3, TMED9, TOGARAM1, TOMM20, UROS, MRPS14, CDK11A, ATP5ME, ZNF449, LDAH, RBL2, METTL25, ALG14,
ZNF582, MED25, RPL23, ZNF565, EWSR1, ANAPC2, SOCS3, MIR19A, TSLIG1, CUL2, MEA1, PALB2, CNPY2, IGSF9, CEP76, GGPS1, HSCB, TMEM109, GRK4, NGDN, SNORD12B, MRPS23, ADNP, NR1H2, IFT20,
C19orf81, MPHOSPH10, UBAC1, JARID2, CIAO1, BBLN, ANKMY2, KIAA1191, ZNF24, MTG1, CATSPERD, IER2, RHOT2, MIR145, TOPORS, SMIM5, NDUFB5, TOR1AIP2, HEXIM1, MCAT, OSCAR, RNF166, PKN2, HTT-AS, PRICKLE4,
ERLIN2, ZBTB40, MRPS28, KBTBD8, TTLL1, ZNF781, ZCCHC3, METTL2B, BANF1, TMEM214, COMMD10, SLC19A1, USP21, SECISBP2, CDK8, STK10, PEX7, UTP23, DMAC1, SCAND1, ARFGEF2, UNC50, ZNF747, PTPN23, OGA,
ATAD3B, ASXL2, SPRYD4, RAD51, C6orf52, C9orf163, ZKSCAN4, HPD, AKAP17A, ZNF622, CC2D2B, MRPS11, ZNF527, LMNB2, TSR1, SYT3, ZNF586, ZNF883, CCNA2, AIM2, EEF1A1, MIR1292, RPS27A, SNORA71D, TMEM134,
GTPBP10, KBTBD6, PCGF6, HIGD2A, TOE1, NELFA, TRIP13, KCTD2, NDE1, CHRAC1, TMEM259, PHF7, HARS2, ZNF653, IFT172, DUS4L, ZGPAT, RCE1, METTL23, BRMS1, STAU2, DDX41, PAK2, NCAPH2, TRAK2,
ABCF2, DDX49, AFG3L1P, PPP1R15B, ALG3, ZNF790, RRP1, S100PBP, EXOSC8, APH1A, MIR4779, PARK7, ZNF584, CDT1, BBIP1, ZNF490, TATDN3, DCAF17, NOP14, PAFAH1B3, ATP5PO, PNPLA6, ZNF274, FKBP1A, ZNF524,
NUP35, DPAGT1, EIF3D, RAD1, SNRPF, POR, TMEM41A, LRRC14, SEC31A, ANKRD12, SMIM11, CLTC, ZNF554, AIMP1, ZCCHC9, TTC13, TTLL4, RPS5, SNX1, GEMIN6, CCDC77, MRPL42, FIG4, NME6, CRYZ,
COA8, TYW3, MRPL1, SNX16, GALC, TNPO2, ABI1, CRLF3, RSPH14, SETD1A, PSMD9, NIP7, TSC2, ABCC5, FASTKD1, TMEM167B, POM121C, XRN1, TIMM13, AHDC1, ATP5MF, SENP5, INVS, NUP205, KRR1,
ODAD3, SNORD105, FUBP3, CRK, CENPT, GLT8D1, LOC143666, EPC2, UBL3, SIRT3, CUL4A, DRC7, EXO1, HTT, LSG1, KLHL17, TTC27, UBXN6, TRAP1, NFE2L1, MIR3917, OXSR1, ZNF184, DDIAS, LARGE2,
MRPL54, DARS2, ZNF583, ATP6V0C, DUS1L, CDC34, ZNF484, PSMC3, AP5S1, CLCN7, RPS25, TVP23B, SLC25A19, FYCO1, METTL9, ERCC6L2, ZNF37A, CARF, SNORD1C, SLC31A2, ACADVL, NPRL2, CLOCK, TMEM198B, GNPTG,
TTLL5, CNPY3, ADCK1, TAF11, SLC61A1, DDX55, BRD9, ASB13, RPUSD2, LRRC8A, THBS3, DAP3, NBR1, AKT1S1, ZNF394, ERAL1, MIB2, MIR3656, SLC35F5, CWF19L1, OARD1, SS18, ZNF354A, PAGR1, TMEM129,
SNRPB2, SAP130, MED20, DNAJC25-GNG10, AP2S1, CEP44, MIR4781, SNORA44, ZNF772, ATP5F1B, PIH1D2, ZNF548, TTC31, ZDHHC4, MITD1, SNRNP27, GAB1, ELMOD3, KCTD21, SHARPIN, RACGAP1, NVL, CENPBD1P, PARL, EMC7,
NDUFB6, WDR70, CPPED1, PRCC, ZNF420, PRRG2, PCBP2, SDHAF3, PHF13, BZW1, COQ10A, RABL2A, RPL32, AK8, ANAPC5, RPGRIP1L, SUCLG1, MIR636, BUB1B, MRPS31, SERTAD3, ACTMAP, ZC3H3, CLP1, CCDC8,
SNX27, GTF2B, TSN, CDK9, COQ5, MTSS2, SDAD1, GATB, GTF2H2C, TWF1, DHPS, KIAA1328, ZUP1, PDCD10, RUFY2, SLC35A1, SNIP1, SNORA21, RTEL1, PPIL1, LOC100270804, BRF2, FIZ1, RLF, SPEF1,
FOXA3, LRRC40, NRGN, DDX46, YY1AP1, WRNIP1, METTL3, ETV2, SLC68A1, EIF1B, IDH3B, TMEM39A, UQCC1, LOC648691, ADIPOR2, PPM1B, GFM2, C3orf38, DESI2, RANBP1, CENPL, PNKD, BNIP2, LOC100630918, RRP7A,
SEC11A, CLDND1, TMTC3, AHCTF1, PPIL3, RIC8B, MIR484, LATS1, ZFYVE1, ZC3H11A, SEL1L, SGSM3, PABPC1, ABRAXAS2, LINC00526, FBXO33, MRPS33, LOC643387, ZC3H18, KLHL18, IPO4, MIR3648-1, UIMC1, TMEM11, SNORD60,
TSC22D2, STRA13, INPP5B, DHDDS, PHF12, GTPBP4, RNPS1, HNRNPUL2-BSCL2, CCDC146, UBFD1, CSNK1G1, HPS4, NXT2, TTC14, CFAP263, ZFP1, TMEM175, NR6A1, LAMP1, RTF2, SIVA1, TKFC, PHF23, ZER1, CLEC16A,
NAPB, GLTP, TM9SF4, THAP7-AS1, INTS6L, B4GALT3, SMARCAL1, RPLP0, SOD2, XAB2, GHITM, AQR, SMIM20, WDR37, TAF9, PRPF6, HACD2, SF3B6, USE1, YIPF3, ZMPSTE24, CSAG1, ZFHX2, PRICKLE3, SCAF1,
TMEM222, INCENP, MRPS25, ZNF581, USP42, ZDHHC6, REPIN1, TLN1, CTIF, USP16, HDAC4, SRP9, ELOB, VPS11, FAM193B, UBE2M, ZNF606, HADHB, DNTTIP1, MLEC, NFXL1, KATNAL1, POLR1B, GPT2, ZNF317,
ZMAT2, TADA3, CCDC174, L3MBTL2, SSU72, SNORA64, POLR2J4, ST13, TIGD6, CSNK1G2, TMEM69, IRF3, RALGAPA2, NME4, ERCC6L2-AS1, HAGH, LIN7C, ZNF165, NDUFV1, DFFB, YARS1, BRMS1L, ORMDL3, CD2BP2, SETDB2,
KPNA1, BAP1, ACTR3B, PTBP1, SNORD42B, NECAP1, MED19, ZNF485, RPL13A, CDC42, CCPG1, KAT8, CDC26, GALNT4, AP3S2, CEP20, OGDH, ZNF566, MIR4434, AIDA, LRRC47, NSL1, DDB1, RPL38, SSRP1,
PPP1R13L, NAA15, ZNF324, CUEDC2, MYDGF, CDIPT, CC2D1A, THAP11, VEZT, RPL6, KLHL28, EAPP, UTP3, SURF6, TMA16, CFAP410, TMEM230, NDUFA12, ARRDC1-AS1, GON7, TTC4, KMT2D, AAMP, BROX, FKBP4,
BAD, BOLA1, PSMD8, MRPL19, MIR659, MIR762, DYNLL1, MIR638, HAUS6, PCNX3, RAB5C, ZNF181, ZNF331, ZNF197, RABL3, RAB28, ALKBH1, RNASEK, CEP250, LZTR1, DNAJC30, GEMIN8, FCF1, RMND1, ESPL1,
SDR39U1, FBXO7, MLST8, EIF2B1, DUS2, NFATC2IP, UBE2J2, N4BP1, ANKRD13A, KDM3B, TMEM102, MIR18A, PTCD3, CLDN12, PAXIP1, SNORA17A, MIR611, TRRAP, PDSS1, MRPS18C, DAAM1, BCCIP, CIAPIN1, KDM1A, RNH1,
MEX3A, GTF3C3, COG8, RPRD1B, ARMH3, MTMR9, ZFAS1, FAM114A2, SMYD4, PLEKHB1, FGD6, ATG4B, FBXO15, PHACTR4, POP4, MUL1, HSD11B1L, FOS, DYM, ZNF721, RECQL4, FCHSD2, RBL1, ZBTB17, RMND5B,
DYNC2LI1, NCDN, POMT1, CUTA, MRPS16, ENDOV, MRPS26, DOT1L, NOC3L, SMG5, CIZ1, ZNF219, DCAF1, PRMT6, UQCRFS1, HSPB6, IPO11, CREB3, C8orf44, GTF2F1, GTF2A1, MEIS1, NUDT5, PDIK1L, CFAP20,
RDH10, SCAND2P, FBXL9P, TOB2, CCP110, CCDC167, LOC100288842, PROSER3, PREB, RPAIN, MINDY4, ANKS1A, TIPRL, MAP3K11, STK16, ZNF235, OGFOD1, MCMBP, RPL22, PGAM1, MKRN1, C1D, EED, MRPL32, NUTF2,
IRGQ, ZNF234, TPI1P2, ATF7, PET117, FAHD1, TPRKB, NDRG3, MRPS27, FAM222A, SLC38A9, FAM156A, ZBTB7A, LRRC45, INO80B-WBP1, VPS35L, UNC45A, ST3GAL3, HADHA, PIK3CA, DNM2, GALNT10, SHPRH, CTNNBL1, MIR3651,
COQ4, RCC1L, MFSD11, HOOK2, DNAJC7, AGO3, ISY1-RAB43, RNF34, HSP90B1, VPS33A, RTTN, PRPF4, MPLKIP, CFAP68, SRSF2, WDR25, MIR3147, MDC1, TSLIG2, RALBP1, CHCHD2, DNAJB11, LARP4, ZNF697, ACTR3C,
COMMD9, ZNF23, HDAC2, FAM20B, ZDHHC14, MAGOH, SMCR8, WDPCP, B3GAT3, CCT7, SRP19, RABGGTA, PPRC1, ACOT13, REXO2, NUP42, CREBL2, RBM41, CNOT2, SYNGR4, C9orf78, CCDC85C, ZNF500, ZNF284, CCT4,
CAMKMT, ZNF304, ZBTB11, WDR53, AGPAT4, ARL14EP, COPS2, YJU2B, MED15, ATF6B, ZNF41, ZCCHC4, PSTK, DCUN1D3, CTCF, TACO1, GCC1, ANTKMT, SCARNA13, SERBP1, ZNF84, ZNF513, SKIC3, ZNF354B, MDH1,
EIF3F, ALKBH3, GIT2, NDUFA10, UBE2B, CMPK1, RBSN, BCAT2, ACAD9, NKIRAS2, UBALD1, B9D2, RANBP2, TFAP4, ZFX, MAPKAPK5-AS1, RNASEH2A, PICK1, C6orf62
